respiratory chain complex I
Candida parapsilosis CDC317, Gene Ontology annotations

Respiratory chain complex I is an enzyme of the respiratory chain. It consists of several polypeptide chains and is L-shaped, with a horizontal arm lying in the membrane and a vertical arm that projects into the matrix. The electrons of NADH enter the chain at this complex.

Identifier: GO:0045271
Synonyms: NADH dehydrogenase (ubiquinone) complex; NADH dehydrogenase complex (ubiquinone); NADH-Q oxidoreductase complex
Parent terms: is a NADH dehydrogenase complex; is a respiratory chain complex; is a transmembrane transporter complex
Aspect: cellular component
Evidence codes: IEA electronic annotation

Genes annotated directly (2):
- CPAR2_105870 (uncharacterized protein): part of, IEA
- CPAR2_806510 (uncharacterized protein): part of, IEA
